Gene list: TFDP1 human tf ARCHS4 coexpression
Species: Homo sapiens
Database: Enrichr library ARCHS4 TFs Coexp
Set type: genes whose expression correlates most with the named gene across public RNA-seq samples
Resource: http://amp.pharm.mssm.edu/archs4

Genes (299):
SMC1A, NPM3, SHMT2, RACGAP1, EIF3A, SAPCD2, RECQL4, CCT5, SNRNP200, MTA2, SND1, SMARCC1, SMPD4, JPT2, DDB1, HIRA, PKMYT1, NOC2L, NSD2, BSG, HDAC1, PRPF8, HNRNPUL2-BSCL2, SUPT6H, TCOF1,
TPX2, PARP1, KDM5C, RNF40, HUWE1, PTPN11, CLPTM1L, SAE1, PPP5C, ANLN, STIP1, SRM, NAA50, SF1, UBE2S, TICRR, CDCA5, CHTF8, RPS6KA4, ZDHHC5, IPO7, TEX261, POLE, YKT6, NOLC1,
TCF19, SPAG5, LMNB1, RPS17, TRIM28, PRMT1, ZFP91, ANAPC1, CARM1, PCNA, FANCI, MCMBP, HNRNPUL2, DHFR, MTHFD1L, NOP9, IPO5, RPS2, SCRIB, EMD, ATXN2L, MTA1, PIP5K1A, MAZ, HNRNPF,
SERBP1, ANP32B, CANX, MCM5, NCAPD3, HNRNPM, RANGAP1, GCN1, HDGF, SPINDOC, USP5, MCM2, NUP210, IRAK1, NSUN2, MLEC, UBAP2L, RPL8, MCM7, FOXM1, XPOT, HNRNPA3, KIF11, POM121, EIF4H,
RRP1B, EEF2, CPSF7, IPO4, TIMELESS, DLST, HNRNPU, CCAR2, ZNF768, SMC4, ATAD3A, INCENP, KPNB1, PRPS1, CCDC86, HASPIN, MCM4, SRSF2, SNRPA, EIF3C, DDX21, CCT7, RCC2, GANAB, CDC25A,
FUS, PDAP1, UBA2, TOMM40, CNOT1, H2AX, LIG1, CHD4, TRAP1, NACC1, NEMP1, FANCA, PRKDC, PDCD11, RPL4, PES1, NUP153, ICMT, ETF1, QSOX2, SNRPB, HNRNPAB, CHERP, VARS1, ELK1,
SENP3, UBE3C, SF3A1, DDX54, RAVER1, HCFC1, GATAD2A, MCM3, PSME3, RANBP1, PTBP1, SCAF1, WBP11, SRSF1, CALR, TYMS, PABPC4, DIAPH1, ANP32A, SLC4A2, TMPO, CLN6, HNRNPD, SART1, TUFM,
DHX38, DUS1L, ALYREF, PPP1R14B, PRKCSH, SLC7A1, CCT3, CAPRIN1, CDT1, NOL6, MKI67, TOPBP1, PSMD2, GSPT1, HNRNPK, ESPL1, PKM, WDR5, NME2, GLYR1, TAF15, ARHGAP11A, PPM1G, CAD, PSMD3,
NCAPD2, PRPF19, XPO7, HNRNPL, SSRP1, NCAPG2, ARHGDIA, LARP1, SLC1A5, EIF5A, TMEM250, BOP1, DHX9, EIF2AK1, PRRC2A, CDC20, DAZAP1, AHCY, FAM120A, ZNF598, PHF19, UBTF, ANKRD52, UBE2M, LRRC59,
RPL7A, SMARCD2, LRPPRC, NUP188, MYBBP1A, HNRNPUL1, DHX37, C1QBP, RFWD3, ABCB10, FEN1, YBX1, THOP1, CIZ1, EIF4G1, PPIA, MDC1, SZRD1, SF3B3, RCC1, PHB2, NOP14, LMNB2, HEATR1, CLUH,
TTLL12, FKBP4, RRM2, NONO, SMARCD1, PPP6R1, SF3B2, APH1A, CPOX, URB2, MYBL2, TRAF7, MCM6, RAD23B, ENTR1, E2F4, HSPD1, DDX23, KIFC1, AK2, SMG5, UBA1, SEC61A1, NAT10, ILF3,
EIF3B, E2F8, CDC6, NUP205, CCNA2, CCNF, CDK2, PA2G4, UPF1, SYNCRIP, SETD1A, NELFB, E2F1, POLD1, PIEZO1, KHDRBS1, SRRT, TCF3, KHSRP, RAB35, CHAF1A, GEMIN4, BLTP2, TFRC
